# CREB3 (cAMP responsive element binding protein 3)

Organism: Homo sapiens
Source: TFLink, small-scale evidence

Targets (1):
- CXCR4 (C-X-C motif chemokine receptor 4): inferred by curator [TRRUST]; PMID 20473547, 29087512
